A498
Homo sapiens, Harmonizome dataset CCLE Cell Line Gene Expression Profiles

Set type: cell line
Association: gene-cell line associations by differential expression of gene across cell lines
Measurement: gene expression by microarray

High expression (269):
NINJ1 SLC47A2 MAP7D2 SORCS2 PCED1B ATP9B ARHGAP1 PHKG1 SPECC1 ZNF579 GALNT9 KIF3C C1QL1 MOS LMAN2L SLC67A1-AS PCSK5 BIN1 DNM1 ADHFE1 MOSPD1 LYNX1 POR CTAGE11P HOXA-AS2
SRC HAPSTR1 HRCT1 DMRTA1 CD70 P3H2 SLC4A2 FLYWCH1 MTSS2 MSC PYY DCST1 EPHX1 SULT1A1 PREX2 BFSP1 CEACAM3 CFAP221 SSC5D CEACAM19 IFITM10 TMEM208 ANKRD30BL PLIN2 ETFB
SLC66A1LP CLDND2 CSF1 LOC100507443 GLIS1 TCTN2 WDR93 RIC8A TMEM106B ARHGAP44 HPD TMEM92 SIGLECL1 PPIL6 CAPG ARHGEF5 CMIP SLC4A4 ISOC2 HOXA11 KRT79 KCNA7 DNAJB12 OR12D2 LOC574538
RIPOR1 RBBP9 CARD10 SLC16A4 SRRM3 FBXL19 SIGLEC8 ZBTB41 CA12 NPR2 EGLN3 ABHD4 GPRIN2 TRIP6 SIX5 CCL26 MSRB1 STIM1 TRPC4 MUC12 CNTN6 ACKR3 TALDO1 OBP2A LPIN3
CYREN GRAMD1A C19orf81 AKR1B10 SLC35F6 VSIG10L METRN TGM7 ZNF746 ABCC2 PEDS1 GAL3ST1 CDK20 LOC100507537 NECAB2 NDRG1 RNF133 ASPH ACSM5 SLC38A7 OSGIN2 DMTN IL36A HS1BP3 PROKR2
WDR91 TSGA10IP GCNT7 C2CD2 RIPK2 FSTL3 LOC338963 FANCD2OS SLC22A3 NR1H4 TIGD5 CLEC4GP1 MAPK11 ASPHD1 TNIP3 TM2D2 STGC3 ARL4D KCNA4 SPART-AS1 GLYATL1 FBXL8 LCN1 UBAP1 NANOS3
ATG16L1 PLXND1 ADAMTS10 CLCN7 GRINA APOL1 GAD1 SERPINA2 MGAT5 PDX1 SLCO2B1 CIB1 NAMPT DNAJB13 ZNF408 ARMC3 BLVRB SPACA6 TBC1D2 TRAPPC1 TBC1D13 HGD TUBA4B RAB10 NPTXR
GSX2 TLR3 ASPG COL27A1 ZDHHC7 CLDN23 NKAIN4 SLC28A1 AKIP1 RNF167 SPAG17 ALDH1A1 IPO13 GIP ABCA1 CHMP1A PRKAG2 ZNF524 TRAM1 ADORA1 AQP9 H1-7 HACD4 AK8 TSPAN4
UBE2H SMPX AHSP LOC100505878 TSKU AP2A1 SEMA4B CRISPLD2 GRIP2 TMEM44 MRO AKR1B1 HIPK2 ASIC4 AUP1 MAPRE3 CDIP1 MAFG CFAP206 TNNC2 KRCC1 POFUT2 ZFP42 RFPL3 SPNS1
FLJ30679 IRS2 TTC38 NACC2 CACNA1H KLHDC10 PLCE1 AKR1C1 MCU RASGEF1A RDH8 IFT38 KIFC3 CHPF2 NAA60 KLK4 GUCY1B1 LOC285095 LMO1 HKDC1 NHERF1 PGRMC1 SEC14L2 TMEM214 KCNMA1
AFAP1-AS1 TUBA4A SPATA4 KRT71 CTSL FOXB1 C20orf173 LOC100129034 TUSC7 NEK1 PTCHD4 PPP2R1A TBKBP1 SLC19A4P GPC6 SMCO1 LOC286059 NCS1 RAB3IL1

Low expression (248):
EMSY, EFL1, VCPKMT, ATG9B, S100Z, GARIN6, TRPC7, DENND6A, FAM162A, ABCC10, EIF1AD, ARGLU1-DT, LOC100128554, ZNF559, ZNF700, RALGAPA1, UBR2, ZNF684, RBM6, SLC20A2, BRMS1L, KLHL28, LCN12, MED13L, TBCC,
ZNF493, ERCC6, ZBTB11, MSS51, WRAP73, OR2L13, RMND5B, DRC11, NSUN7, FAHD2A, KL, NR1I3, RBP2, ZNF184, CALM1, PRDM2, C10orf88, SUMO4, SPTSSA, WRNIP1, BRD2, LYRM2, TRMT6, SNRK, SORT1,
ZFR, TERB2, WDR33, TBCCD1, HIKESHI, ACAD8, PRP4K, ZUP1, NPAT, L2HGDH, CDC40, WDR11, CROCCP2, PTPRA, LCORL, LIFR-AS1, RNF34, ZNF451, FOXA3, PIK3R3, CCDC66, VRK1, AREL1, NXF1, CCDC174,
EED, BTG3, ZP4, ZNF786, ZNF654, C2orf69, ATG2B, NCAPD3, HTR1E, ARPIN, UBQLN2, PCDH8, CD96, RANBP9, KIF5A, ZNF473, ZNF250, RP2, TSPYL2, PSTK, SGSM2, PHIP, SNHG5, ZNF664, VPS16,
ZNF197, RAPGEF4, FANCE, LAPTM5, TAF11, ALKBH1, TECPR2, FANCM, EYA3, UBE2J1, MBIP, MED17, SMAP1, OR52D1, CASP8AP2, WDR20, PAPOLA, FAM76A, YEATS4, DNAAF2, RBM4, DAAM1, LINC01148, PIGM, ADAMTS9-AS1,
CEP76, SOCS4, MAPK1IP1L, RAF1, IDUA, ZNF814, RAD51AP1, SLX4IP, NUBPL, MTO1, NUMA1, FBXO33, NAA40, TRAPPC2, ZNF440, RCOR1, HCG18, RPP14, PIGA, PDCD7, INTS4, AMD1, KCTD6, SEH1L, RSRC2,
PTPN2, EIF4G3, SLC14A1, MMUT, COX8A, SGPP2, FBXL19-AS1, PEX1, EIF2B2, TRAK1, GPAM, DPF2, CDH10, ANAPC7, HINT3, MED19, KATNA1, PANK4, CLP1, CCDC158, PGBD1, ATR, RP1, SENP2, FGG,
AGO3, HNRNPUL2, FIBP, ZNF343, RBM14, OR51B6, PPP1R2, CTNNA2, ZNF708, RBM25, ABCB7, ZNF614, EDRF1, SMIM13, ATXN3, PPTC7, INPP1, GLRX5, MMP1, NXF3, NAPG, B3GALT2, DDX5, PRKRA, DENND4A,
FANCB, OCLM, NGLY1, SPRR3, TMEM230, ZNF468, FAP, FGF14-IT1, AGTPBP1, DYNC1LI1, CPSF2, USP11, DBR1, ZNF430, RSBN1, PIK3CA, CEP192, FGFR1OP2, CEP83, CDC5L, ZNF160, ZNF780A, HDHD2, MARK3, ZNF816,
BCOR, CALHM6, MUCL1, PTGR3, LALBA, ZNF551, FRAT1, LHX4, LOC284837, VIL1, CCR9, TBCEL, METAP2, DIS3L2, DCUN1D5, GPR137C, TMEM178A, ARMC8, TRNT1, USP26, ACP4, GIPC2, LYRM4
